# phosphatidic acid binding

Organism: Gallus gallus
Source: Gene Ontology annotations
Aspect: molecular function
Evidence codes: IBA biological aspect of ancestor; IEA electronic annotation; ISS sequence or structural similarity

Binding to phosphatidic acid, any of a class of glycerol phosphate in which both the remaining hydroxyl groups of the glycerol moiety are esterified with fatty acids.

Genes annotated directly (3):
- OPA1 (OPA1, mitochondrial dynamin like GTPase): enables, IEA; ISS
- PACSIN2 (protein kinase C and casein kinase substrate in neurons 2): enables, IEA; ISS
- PLEKHN1 (pleckstrin homology domain containing, family N member 1): enables, IBA; IEA

Genes annotated directly: enables, IEA (14):
- PITPNM1 (phosphatidylinositol transfer protein membrane associated 1)
- COMMD1 (copper metabolism domain containing 1)
- NME3 (NME/NM23 nucleoside diphosphate kinase 3)
- GRAMD1B (GRAM domain containing 1B)
- MICALL1 (MICAL like 1)
- RAPGEF6 (Rap guanine nucleotide exchange factor 6)
- SMPD3 (sphingomyelin phosphodiesterase 3)
- SESTD1 (SEC14 and spectrin domain containing 1)
- RAPGEF2 (Rap guanine nucleotide exchange factor 2)
- PLTP (phospholipid transfer protein)
- CIDEA (cell death-inducing DFFA-like effector a)
- ATP13A2 (ATPase 13A2)
- MAPKAP1 (mitogen-activated protein kinase associated protein 1)
- DEPTOR (DEP domain containing MTOR-interacting protein)

Identifier: GO:0070300
Synonyms: phosphatidate binding
Parent terms: is a phospholipid binding; is a anion binding
